transmembrane receptor protein tyrosine kinase activity (GO:0004714)
Caenorhabditis elegans, WormEnrichr library GO Molecular Function GeneRIF

Set type: genes linked to the term through PubMed papers that mention both

Genes (36):
hsf-1 par-3 lin-7 ida-1 rab-7 sur-2 sar-1 par-6 daf-16 acn-1 lin-18 vab-1 let-23 erm-1 rsks-1 pat-3 lin-12 cdc-42 ptp-3 mbk-1 vav-1 apl-1 lin-1 plr-1 cdk-8
daf-18 mtm-3 aak-2 cam-1 daf-2 cpr-4 mom-5 ddl-2 dep-1 nhr-6 ddl-1
